Organism: Homo sapiens
Source: miEAA, miRTarBase mature

microRNAs (3):
- hsa-miR-510-3p
- hsa-miR-5582-3p
- hsa-miR-570-3p

microRNA set: NAP1L6
